Gene list: catsper1
Species: Homo sapiens
Database: Harmonizome dataset GeneRIF Biological Term Annotations
Description: cation channel, sperm associated 1. Calcium ions play a primary role in the regulation of sperm motility. This gene belongs to a family of putative cation channels that are specific to spermatozoa and localize to the flagellum. The protein family features a single repeat with six membrane-spanning segments and a predicted calcium-selective pore region. [provided by RefSeq, Jul 2008] (NCBI Entrez Gene Database, 117144)
Set type: biological term
Association: gene-biological term associations from literature-supported statements describing functions of genes
Measurement: association by literature curation

Genes (5):
SOX5, CACNA1I, CATSPER1, SOX9, CATSPER2
